purine nucleobase catabolic process (GO:0006145)
Homo sapiens, miEAA, GO Annotations indirect mature

microRNAs (5):
hsa-miR-124-3p hsa-miR-27a-3p hsa-miR-494-5p hsa-miR-27b-3p hsa-miR-302b-3p
